GO term: protein phosphatase 1 binding
Species: Danio rerio
Database: Gene Ontology annotations
Description: Binding to a protein phosphatase 1.
Identifier: GO:0008157
Parent terms: is a protein phosphatase binding
Aspect: molecular function
Evidence codes: IBA biological aspect of ancestor; ISS sequence or structural similarity

Genes annotated directly (2):
- phactr4a (phosphatase and actin regulator 4a): enables, ISS
- phactr4b (phosphatase and actin regulator 4b): enables, ISS

Genes annotated directly: enables, IBA (8):
ppp1r11, ppp1r3b, ppp1r3c2a, ppp1r3ca, ppp1r3cb, ppp1r3da, ppp1r3db, ppp1r3g
